# male reproductive organ cancer

Organism: Homo sapiens
Source: DISEASES (Jensen lab), knowledge channel; confidence from 1 to 5

A reproductive organ cancer that is manifested in the male genital system. This includes organs such as the penis and scrotum.

Genes annotated directly: confidence 5, MedlinePlus (36):
- AR (androgen receptor)
- BRCA1 (BRCA1 DNA repair associated)
- BRCA2 (BRCA2 DNA repair associated)
- CD82 (CD82 molecule)
- CDH1 (cadherin 1)
- CHEK2 (checkpoint kinase 2)
- EHBP1 (EH domain binding protein 1)
- ELAC2 (elaC ribonuclease Z 2)
- EP300 (EP300 lysine acetyltransferase)
- EPHB2 (EPH receptor B2)
- EZH2 (enhancer of zeste 2 polycomb repressive complex 2 subunit)
- FGFR2 (fibroblast growth factor receptor 2)
- FGFR4 (fibroblast growth factor receptor 4)
- GNMT (glycine N-methyltransferase)
- HNF1B (HNF1 homeobox B)
- HOXB13 (homeobox B13)
- IGF2 (insulin like growth factor 2)
- ITGA6 (integrin subunit alpha 6)
- KLF6 (KLF transcription factor 6)
- LRP2 (LDL receptor related protein 2)
- MAD1L1 (mitotic arrest deficient 1 like 1)
- MED12 (mediator complex subunit 12)
- MSMB (microseminoprotein beta)
- MSR1 (macrophage scavenger receptor 1)
- MXI1 (MAX interactor 1, dimerization protein)
- NBN (nibrin)
- PCNT (pericentrin)
- PLXNB1 (plexin B1)
- PTEN (phosphatase and tensin homolog)
- RNASEL (ribonuclease L)
- SRD5A2 (steroid 5 alpha-reductase 2)
- STAT3 (signal transducer and activator of transcription 3)
- TGFBR1 (transforming growth factor beta receptor 1)
- WRN (WRN RecQ like helicase)
- WT1 (WT1 transcription factor)
- ZFHX3 (zinc finger homeobox 3)

Identifier: DOID:3856
Synonyms: male genital cancer; malignant neoplasm of male genital organ; malignant neoplasm of male genital organ or tract; malignant neoplasm of male genital organs; malignant tumor of male genital organ; malignant tumor of male reproductive system
Parent terms: is a reproductive organ cancer; is a Male Genital Neoplasms
Child terms with annotated genes: prostate cancer (36)
